Gene set: PDX1 19855005 ChIP-ChIP MIN6 Mouse
Species: Mus musculus
Database: Enrichr library ChEA 2022
Study: PMID:19855005
Set type: target genes near binding peaks of a transcription factor in ChIP experiments
Resource: https://maayanlab.cloud/chea3/

Genes (476):
Tom1l2 Cebpz Pcdhgc4 Tceal8 Pla2g2c Mrpl46 Pcdhgc3 R3hdm1 Tcp11l2 Capn10 Mad2l2 Msh5 Tmeff2 Dctn5 Chtf18 Clstn3 Pafah1b2 Gstm4 Hook1 Neurod1 Pop1 Bccip Tmem97 Dennd4b Ppox
Arhgef1 Med9 Vps25 Psmb8 Nme7 Dpf3 Klhl1 Myt1l Derl1 Rapgef3 Elp3 Timm17a Spp2 Kif20a St3gal5 Baalc Paics Dapk3 Ccndbp1 Blvrb S100a1 Hagh Map3k11 Mrps31 Ptrh2
Mtmr4 Gpr3 Cct6a Fkbpl Ddx54 Asb6 Aldh5a1 Tprkb C1qa Yif1a Agt Acy1 Parp3 Tmem59 Tacc3 Serbp1 Tmem63a Opn3 Ahcy Ppp1r7 Eny2 Grn Neil1 Ptprn Rnf5
Cpt1a Tial1 Pop4 Ddx42 Pigz C1qtnf1 Bcl6b Zwint Mrpl1 Depdc1b Cnot4 Rdh14 Setd4 Eif4e3 Narf Cxcr4 Sptlc2 Rab2b Abcc10 Polg Abt1 Ndufb5 Stip1 Gadd45a Akt1s1
Pcna Fem1b Akap12 Zcchc7 Fundc2 Zmat5 Mtfr1 Mfap1a Pde6c Got1 M6pr Cpt1c Thbd Mutyh Dnajb11 Ccdc77 Cbx5 Cd164 Etv1 Mcm8 Dcps Slc25a36 Ogfod2 Huwe1 Gabarapl2
Adar Klhl26 Lfng Pax6 Sh3bp5l Cks1b Ppp2r1a Cct3 Rps27a Mageh1 Cox11 Ubb Ldlrap1 Nucks1 Cs Dcun1d3 Ankrd49 Wdfy2 Asf1b Ighmbp2 Rpl15 Rtn4ip1 Gna13 Stxbp5l Nusap1
Gtpbp4 Psmc4 Mrpl24 Bcap31 Aamp Polq Trub2 Nek8 Ets2 Poli Mcts2 Pdcd10 Gtpbp8 Fus Ptges2 Sh3kbp1 Camta2 Decr2 Prkdc Slc25a35 Khdrbs1 Gramd1a Alg14 Mpp2 Dhx29
Rfx1 Slc37a4 Tnfaip8l2 Nfya Imp4 Fbxw7 Mrpl32 Pitrm1 Zbtb5 Dhrs3 Art5 Slc43a2 Gart Ntan1 Nup210 Prcc Mcm4 Birc2 Sdf2 Nup88 Mecp2 Gng4 Rps27l Ccdc28b Tbc1d17
Ccpg1 Acot8 Mynn Cdk2ap1 Polr2a Etfdh Gosr2 Stat3 Sp2 Hook2 Stt3a Atf7 Ldlr Uqcrb Cish Tpi1 Zfpm1 Calu Prcp Kcnip3 Wbp2 Ankmy2 Slc2a5 Cacng4 Pdk2
Gcat Tagln3 Vamp1 Blzf1 Arhgap12 Ensa Cript Atf4 Bcas3 Pnkd Lims1 Cacybp Mpst Cdc26 Cidea Rassf7 Ap3b1 Cdk5 Eya1 Ift122 Gabarap Avpi1 Pnpla8 Akap8 Cdipt
Oxnad1 Idh3g Leprot Tmem109 Rpa3 Chek2 Ddx5 Uqcrq Calr3 Ebf2 Bet1 Fos Mcm7 Ndufb11 Mettl4 Dedd2 Fbl Rnf40 Slc25a25 Pard3 Rpl35a Rnf4 Nudt2 Ormdl3 Amph
Rab30 Hes3 Mthfd1 Nicn1 Smcr8 Sphk2 Ap4m1 Smpd1 Riok2 Insl3 Mrps28 Ap3m1 Pabpn1 Smarcal1 Sgip1 Atad1 Sin3a Nudcd3 Qpctl Vps28 Cops4 Chchd5 Tpp2 Dll3 Slc7a8
Gcg Mrpl28 Galr1 Nif3l1 Bzw2 Apip Guk1 Ranbp10 Cops2 Tst Vps45 Blcap Timm10 Eif4e Phtf2 Hsd17b12 Cdh7 Erh Ormdl2 Igfbp4 Eif2ak3 Ppp1r10 Frzb Rnase4 Mylip
Mnt Mon1b Schip1 Ndufs8 Ly6e Sfxn3 Arhgap27 Exosc9 Shoc2 Syvn1 Kctd7 Zc3h6 Abhd11 Pop7 Rbm4 Pde6d St18 Srp54a Hsp90ab1 Tnfrsf1a Pdlim3 Pcp4 Rdm1 Nbr1 Myl4
Hsp90b1 Ptdss1 Zswim1 Hnf4g Pigp Wasf1 Pard6a Ube3b Fbxl15 Afmid Eif2b4 Gamt Lmo1 Id2 Osbpl3 Mcrs1 Igsf1 Tspyl2 Abcd1 Slc2a4 Hacl1 Mettl1 Dcun1d5 Top3a Ell
Lrfn5 Idh1 Trappc3 Irf3 Dhx38 Klf16 Fbxl6 Alkbh5 Son Pcsk9 Tbl2 Syt4 Snca Mx2 Cryl1 Dus4l Rhoq Insig1 Magi3 Hspa1l Rhpn1 Hat1 Prmt1 Ddx3x Sec61g
Prpf38a Hsdl2 Tnfaip1 Syt1 Blnk Tsnaxip1 Slc4a10 Thnsl1 Kbtbd3 Kctd9 Stk25 Acss2 Aldh6a1 Phf23 Hexim1 Plekhg6 Myt1 Sstr3 Tapbp Rpl13a Stk40 Sars2 Tomm40 Prpf3 Slc18a1
Uxt Cbll1 Arsk Mvd Slc27a1 Limk1 Tomm7 Nolc1 Mllt3 Eef1b2 Unc45a Ptbp1 Slbp Med31 Gpx3 Vrk3 Ldhb Atm Mcam Atp6v0d1 Mast2 Per1 Adk Efna1 Nono
Dbt Amacr Nap1l3 Gabarapl1 Acox3 Exosc5 Tpbg Krtcap2 Tbp Rpusd1 Aasdhppt Dnajc4 Shc1 Mapre2 Atp6v1g2 Gabpb2 Lrrc41 Lrrc46 Hspa14 Wdr37 Csnk1g1 Emb Stoml1 Sfxn5 Klf10
Mis12
